# Glucose tolerance test

Organism: Homo sapiens
Source: DisGeNET, all sources
Class: Laboratory Procedure

Score 0.1 to 0.3 (17):
ADCY5, GCKR, GIPR, HOXD1, MTNR1B, SERPINA1, SLC5A1, TCF7L2, ABCB11, GLP2R, ARHGEF17, TBC1D4, SPON1, CLEC10A, VPS13C, PAPPA2, HKDC1

UMLS: C0017741
